Organism: Mus musculus
Source: Gene Ontology annotations
Aspect: biological process
Evidence codes: IBA biological aspect of ancestor; IDA direct assay; IMP mutant phenotype

Genes annotated directly (5):
- Aspm (abnormal spindle microtubule assembly): involved in, IMP PMID:23152892
- Cntd1 (cyclin N-terminal domain containing 1): involved in, IMP PMID:32640224
- Mettl3 (methyltransferase 3, N6-adenosine-methyltransferase complex catalytic subunit): involved in, IMP PMID:28809392
- Spata22 (spermatogenesis associated 22): acts upstream of or within, IMP PMID:22011390 | involved in, IBA
- Wapl (WAPL cohesin release factor): acts upstream of or within, IDA (occurs in oocyte) PMID:32284991; IMP (occurs in oocyte) PMID:32284991

Further genes annotated to more specific terms (63):
Calr Camk2b Cdc20 Cdc25a Cdc25b Cdc25c Chfr Dazl Dmrt1 Dusp1 Eif4g3 Fbxo43 Fbxo5 Fzr1 Gja1 Gpr3 Grb14 Hormad1 Hormad2 Igf1r Insr Lfng Lif Mapk15 Meioc
Meiosin Mos Msx1 Msx2 Nanos2 Npm2 Nppc Npr2 Obox4 Ooep Osm Ovol1 Pde3a Pdik1l Piwil2 Pkmyt1 Plcb1 Prdm9 Prkaca Prkacb Psma8 Rad1 Rad51ap1 Rbm46 Redic1
Rps6ka2 Sirt2 Stk35 Stra8 Trip13 Ttk Ube2b Wee2 Wnt4 Wnt5a Ythdc2 Zfy2 Zwint

GO term: regulation of meiotic cell cycle
Any process that modulates the rate or extent of progression through the meiotic cell cycle.
Identifier: GO:0051445
Synonyms: meiotic cell cycle modulation; meiotic cell cycle regulation; modulation of meiotic cell cycle progression; regulation of meiotic cell cycle progression; regulation of progression through meiotic cell cycle
Parent terms: is a regulation of cell cycle; is a regulation of reproductive process
Regulates: regulates meiotic cell cycle
Child terms with annotated genes: regulation of meiotic nuclear division (42); positive regulation of meiotic cell cycle (33); negative regulation of meiotic cell cycle (26)
